# negative regulation of chondrocyte proliferation

Organism: Bos taurus
Source: Gene Ontology annotations
Aspect: biological process
Evidence codes: IEA electronic annotation

Any process that stops, prevents, or reduces the frequency, rate or extent of the multiplication or reproduction of chondrocytes by cell division, resulting in the expansion of their population. A chondrocyte is a polymorphic cell that forms cartilage.

Genes annotated directly (2):
- SMAD7 (SMAD family member 7): involved in, IEA
- BMPR2 (bone morphogenetic protein receptor type 2): involved in, IEA

Identifier: GO:1902731
Synonyms: down regulation of cartilage cell proliferation; down regulation of chondrocyte cell proliferation; down regulation of chondrocyte proliferation; down-regulation of cartilage cell proliferation; down-regulation of chondrocyte cell proliferation; down-regulation of chondrocyte proliferation
Parent terms: is a negative regulation of cell population proliferation
Regulates: negatively regulates chondrocyte proliferation
